GO term: tricellular tight junction assembly
Species: Canis lupus familiaris
Database: Gene Ontology annotations
Description: The aggregation, arrangement and bonding together of a set of components to form a tricellular tight junction.
Identifier: GO:1904274
Synonyms: tricellular tight junction formation
Parent terms: is a tight junction assembly
Aspect: biological process
Evidence codes: IBA biological aspect of ancestor; IEA electronic annotation

Genes annotated directly (2):
- LSR (lipolysis stimulated lipoprotein receptor): involved in, IBA; IEA
- ILDR1 (immunoglobulin like domain containing receptor 1): involved in, IEA
